Organism: Mus musculus
Source: MSigDB 2026.2.Mm, GO molecular function

Members (7):
- Gsta1 (glutathione S-transferase, alpha 1 (Ya))
- Gsta2 (glutathione S-transferase, alpha 2 (Yc2))
- Gsta3 (glutathione S-transferase, alpha 3)
- Gsta5 (glutathione S-transferase alpha 5)
- Gstp1 (glutathione S-transferase, pi 1)
- Gstp2 (glutathione S-transferase, pi 2)
- Gstp3 (glutathione S-transferase pi 3)

Gene set: GOMF_DINITROSYL_IRON_COMPLEX_BINDING
dinitrosyl-iron complex binding
Exact source: GO:0035731
